GO term: non-canonical NF-kappaB signal transduction
Species: Mus musculus
Database: Gene Ontology annotations
Description: An intracellular signaling cassette characterized by the NIK-dependent processing and activation of NF-kappaB. Begins with activation of the NF-kappaB-inducing kinase (NIK), which in turn phosphorylates and activates IkappaB kinase alpha (IKKalpha). IKKalpha phosphorylates the NF-kappa B2 protein (p100) leading to p100 processing and release of an active NF-kappaB (p52). The non-canonical NF-kappaB signaling pathway is generally activated by ligands of the TNF receptor superfamily, including lymphotoxin beta (LTB), CD40, OX40, RANK, TWEAK and B cell-activating factor (BAFF).
Identifier: GO:0038061
Synonyms: NIK-IKK kinase cascade; NIK-IKK signaling pathway; NIK-IKK-alpha cascade; NIK/NF-kappaB cascade; NIK/NF-kappaB signal transduction; NIK/NF-kappaB signaling
Parent terms: is a intracellular signaling cassette
Child terms with annotated genes: activation of NF-kappaB-inducing kinase activity (5)
Aspect: biological process
Evidence codes: IBA biological aspect of ancestor; IDA direct assay; IEA electronic annotation; IMP mutant phenotype; ISO sequence orthology

Genes annotated directly (9):
- Ripk3 (receptor-interacting serine-threonine kinase 3): acts upstream of or within positive effect, IMP (occurs in dendritic cell) PMID:25367573
- Rela (Rela proto-oncogene, NFKB subunit): involved in, IBA; IEA; ISO
- Letmd1 (LETM1 domain containing 1): acts upstream of or within, IMP PMID:31980577
- Nfkb2 (nuclear factor of kappa light polypeptide gene enhancer in B cells 2, p49/p100): involved in, IDA (occurs in T cell) PMID:23583643
- Relb (Relb proto-oncogene, NFKB subunit): involved in, IDA (occurs in T cell) PMID:23583643; IBA
- Rel (Rel proto-oncogene, NFKB subunit): involved in, IBA
- Bcl10 (B cell leukemia/lymphoma 10): involved in, IMP PMID:11163238; ISO PMID:10187770
- Map3k14 (mitogen-activated protein kinase kinase kinase 14): involved in, IDA PMID:11239468; IEA; ISO
- Chuk (conserved helix-loop-helix ubiquitous kinase): acts upstream of or within, ISO | involved in, ISO

Genes annotated directly: involved in, IEA; ISO (5):
Traf2 Tab2 Tab1 Tab3 Nfkb1

Genes annotated directly: acts upstream of or within, ISO (12):
Ecsit Ikbkb Irak2 Irak4 Kpna2 Map3k7 Myd88 Tnf Tnfrsf1a Tradd Trim26 Trim60

Genes annotated directly: acts upstream of or within, ISO | involved in, IEA; ISO (4):
Nfkbia, Btrc, Traf6, Amfr

Further genes annotated to more specific terms (5):
- Tlr4 (toll-like receptor 4)
- Card10 (caspase recruitment domain family, member 10)
- Cops8 (COP9 signalosome subunit 8)
- Zfp91 (zinc finger protein 91)
- Tlr1 (toll-like receptor 1)
